Transcription factor: PRRX2 (paired related homeobox 2)
Species: Homo sapiens
Database: ChEA3 tissue library, other lower GI
Content: genes co-expressed with the factor in samples of this tissue

Co-expressed genes (300):
CAVIN3, CXXC5, CCDC85B, METRN, RPL5P8, ISG15, A1BG, RRAS, RP11-254B13.4, CARD19, FAM89B, RPS4XP13, PTDSS2, DOLK, ARID5A, GAPDHP74, HOMER3, RP11-219G10.1, PNMA6A, RABAC1, HCFC1R1, MAP7D3, PPP1R14A, EEF1A1P28, NXT1,
REX1BD, TRIP6, EVA1B, GAPDHP38, RPS17P5, NTMT1, PPP1R14B, SNTA1, CZIB, YIF1A, DRAP1, CCDC124, COX7A1, ACTBP14, TCEAL3, LSM10, CCDC184, RAB3IL1, PDCD5, CCS, PDLIM4, ARF5, FTH1P19, RPS12, BRF2,
SELENOM, AL772307.1, FLYWCH2, HYAL3, DPM2, PALM, UBXN6, BAD, MZT2B, JMJD4, R3HCC1, FIS1, LRFN4, EMP3, MCRIP1, RP11-259P15.3, STOML1, TGFB1I1, RPL21P120, IFITM1, RP11-92K2.2, ARL2, NDUFA6, MRPL21, IFITM2,
RPL10, CTDNEP1, EXOSC4, SNX21, DAXX, BBLN, RPL12P42, IFITM3, C12orf57, ZNF581, AURKAIP1, PIGUP1, SNRPCP6, RP11-101E19.8, PLOD3, RPS8, TBCB, RPS20P10, FZD2, TIGD5, MYO5BP1, RP11-366M4.1, LINC02572, FBLL1, MAPK7,
RPS15A, RPL3P8, SSBP4, NDUFAF3, RPS2P35, DNAJC4, MAGED4B, INAFM1, TSPAN4, MPG, AC104534.3, RP11-416N13.1, SLC66A2, ERI3, NT5C3B, COPS6, RP11-231P20.6, CENPB, TRAPPC1, SNAP47, SAC3D1, MICOS13, ZNF580, MAP1LC3A, RP11-452D2.1,
NKIRAS2, C16orf86, AC006386.1, AC012005.1, RPL26L1, DGCR6L, DNLZ, RP11-613H2.2, SP5, TTLL1, C1orf50, RNH1, DDIT3, POLR2F, APOC1P1, AC020983.5, RP3-337H4.6, PIN1, MRPL54, GALK1, CLPP, POLR2L, PPIAP33, FXYD1, MTX1,
PGLS, DTX1, NDUFB10, IFI27L2, RP11-730A19.7, NAXE, TIMM44, PEF1, NHP2, JOSD2, SYNGR1, PLEKHM2, SIX5, CTXN1, RNASEH2C, SUPT4H1, RTL8B, RAMP1, CHID1, NPM1P35, RP11-449H3.3, RNF7, EIF3G, NDUFB7, RPL37,
PLAC9, FP325317.1, COX6C, TPRA1, RWDD1, CUEDC2, TPT1P9, PSMD9, STUB1, RP11-330L19.1, FRG1HP, SSX3, UQCC3, REM1, SPATC1L, USE1, MRPS12, RPP21, CCDC28B, PSMD8, CAMK1, RAB34, PEMT, DDAH2, SDHAF2,
ABCB8, STX8, TMEM256-PLSCR3, NDUFS7, RP11-548N1.1, MRPL2, RP11-101E3.5, VKORC1, NDUFS3, POMC, NDUFB8, CCDC107, ZNF408, ZNF593, FAU, RPS19BP1, SEC61B, SORBS3, MRPL55, CTD-3148I10.9, MRPL27, MRM2, GPX7, RANGRF, FKBP11,
RP11-36C20.1, RRP9, LAGE3, RPL3P2, MRPL11, UBL7, GYPC, BEX3, RPL6P25, BABAM1, P3H4, ZNF319, UBXN1, NDUFS6, TIMM13, NRXN2, DYNLL1, HINT2, CTD-2510F5.6, RPS2P32, METTL26, NDUFAF2, S100A13, P3H3, CYP21A2,
SCAND1, RPS23, SMARCB1, NDUFB9, HSD17B10, ADISSP, RBP1, SH3BGRL3, NDUFB2, PAM16, TXN2, TRADD, DCPS, TRMT61A, PARL, GAPDHP63, MIIP, IDH3G, WDR18, ELOF1, ST13P12, RP11-468E2.6, UQCC2, ISOC2, MRPL4,
ELOB, TOMM6, TCEAL4, RARRES2, PKIG, RP11-864N7.2, TREML3P, MYG1, TMEM208, NBDY, SMIM20, RPL29, MRPL24, ADRM1, MRPS21, RNF25, ASMTL, MMP17, FKBP1C, TNFRSF4, NFKBIL1, AC012314.1, AC012314.2, AC012314.3, AC012314.4
